# Wieacker-Wolff syndrome

Organism: Mus musculus
Source: Alliance of Genome Resources disease annotations
Evidence codes: IEA electronic annotation

A syndromic X-linked intellectual disability characterized by severe intellectual deficit, microcephaly, exotropia, distal muscle wasting and low digital arches that has material basis in variation in chromosomal region Xq13-q22.

Associated genes (1):
- Zc4h2 (zinc finger, C4H2 domain containing): implicated via orthology, IEA based on ZC4H2 (Hsa)

Identifier: DOID:0060815
Synonyms: contractures of feet, muscle atrophy, and oculomotor apraxia; MCS; Miles-Carpenter syndrome; Miles-Carpenter X-linked mental retardation syndrome; MRXS4; oculomotor apraxia, with congenital contractures and muscle atrophy
Parent terms: is a apraxia; is a syndromic X-linked intellectual disability; is a X-linked recessive disease; is a syndrome; is a ophthalmoplegia; is a muscular atrophy; is a Contracture
